# SPEG human kinase ARCHS4 coexpression

Organism: Homo sapiens
Source: Enrichr library ARCHS4 Kinases Coexp
Set type: genes whose expression correlates most with the named gene across public RNA-seq samples
Resource: http://amp.pharm.mssm.edu/archs4

Genes (299):
SMPX, ACHE, STAC3, AK1, TRIM54, TCEA3, ASB10, CTNNA3, PLPP7, CLCN1, NFIX, SH3BGR, TRIM7, PPP1R3A, ART1, TCAP, XIRP2, MYPN, PLN, IL17D, PLCD4, HJV, NIPSNAP2, ZBTB47, SNTA1,
AMPD1, PFKFB1, CASTOR2, GPD1L, KLHL31, DES, KBTBD13, CYB5R1, PINK1, HOXC10, HSPB8, ASB12, CAND2, COX7A1, STBD1, DVL1, KCNJ12, PTP4A3, SMTNL2, MYLK2, DHRS7C, MYO18A, PROB1, MYOD1, RYR1,
MYOM2, PDLIM3, TRIM63, KIF13A, XIRP1, RNF123, EEF1A2, TACC2, FBXO32, CAPN3, FABP3, LRRC30, DCAF6, FBXO40, FNDC5, NEURL1, ENO3, NOS1, SLC25A12, NEB, TNNI2, HSPB6, TNNT1, SYNPO2L, KCNJ11,
MYOM1, SAMD4A, CAP2, RASA4, DYRK1B, ATP2A1, MYOM3, ABLIM2, TPM2, ITGA7, USP13, CLIC5, LMCD1, SRL, SMYD1, JPH1, RP11-451G4.2, MYL3, LBX1, MYH1, IPO13, ABRA, COX6A2, PDK2, TRDN,
OPTN, PPP1R3C, DDIT4L, MYOZ1, AC007325.4, UNC45B, SRPK3, LMOD2, MUSTN1, ANKRD2, PDLIM5, BTBD1, SEMA6C, TRIP10, ATP1A2, SLC25A4, CKM, FHL3, LDHD, CKMT2, STYXL2, MYF6, CHRNA10, FXYD1, KLHL34,
SLN, ASB2, MLIP, CACNA2D1, DNASE1L1, TMEM52, SMARCD3, MYBPC2, PHKG1, CPT1B, PEBP4, KLHL38, LRRC2, KLHL30, DUSP13B, CH17-472G23.4, PRKG1, MFN2, COQ8A, SYNPO, ACTN3, FITM1, ATP1B4, YBX3, MSS51,
SCN1B, CMYA5, MAP4, POPDC3, NMRK2, RP11-766F14.2, TNNI1, FBP2, RRAD, COQ10A, PGAM2, PRSS42P, PACSIN3, AGL, PPP1R27, PADI2, SMCO1, PHKA1, HRC, FHL1, ATP2A2, ZNF106, KIF1C, YIPF7, CALML6,
ANKRD23, MYOZ3, ADSS1, SMOC2, SLC20A2, SPTB, PRKAA2, HHATL, LRRC14B, SYNM, MYH7B, CACNG6, TXLNB, NT5C1A, C10orf71, NFIC, GAMT, SHISA4, CSRP3, ZYG11B, PYGM, IDI2, KLHL40, SGCG, CACNG1,
PERM1, TTN, TNNT3, POPDC2, PDE4DIP, CACNA1S, RASA4B, MYL2, DUSP26, CA3, MYL11, POPDC1, ADPRHL1, CASQ1, MYADML2, OBSCN, MB, LDB3, MYH7, FLNC, ASB15, NEXN, RBM24, DUSP29, NFE2L1,
DUSP3, SCN4A, CACNB1, PPP3CB, TMOD4, SORBS1, TMEM38A, MAMSTR, IP6K3, ART3, KLHL41, ASB5, PRKACA, LRRC39, UCP3, GOT1, CASQ2, GYS1, SYNPO2, SYPL2, ALPK3, MYO18B, SMTNL1, FYCO1, DMD,
TBX15, PPP1R1A, OGDH, MAPK12, MACROD1, RTN2, FEM1A, MYL1, CAV3, ACTN2, KCNS3, MYBPC1, RAD23A, MYOZ2, TNNC2, ACO2, RHOBTB1, S100A1, LRRC20, ASB11, KBTBD12, NNT, HSPB7, PRKAG3, NDUFS1,
APOBEC2, RPL3L, SGCA, PGM1, PKIA, DMPK, CFL2, WI2-1896O14.1, PFKM, PPDPFL, TNNC1, VGLL2, CORO6, MAST2, BIN1, NRAP, AC013461.1, MYH2, RPL7P3, MYOT, ACTA1, SGCD, HSPB2-C11orf52, SVIL
